DTHD1 (Homo sapiens): relations recorded in curated interaction databases

DTHD1 interacts with IFI16 (BioGRID) [PMID 31665637].